Organism: Rattus norvegicus
Source: Gene Ontology annotations
Aspect: cellular component
Evidence codes: IDA direct assay

Genes annotated directly (1):
- Nucb1 (nucleobindin 1): located in, IDA PMID:9647645

GO term: lumenal side of Golgi membrane
The leaflet of the Golgi membrane that faces the lumen, including any protein embedded in, attached to, or peripherally associated with it.
Identifier: GO:0098547
Parent terms: is a lumenal side of membrane; part of Golgi membrane
